microRNA set: Preterm Labor
Species: Homo sapiens
Database: miEAA, HMDD precursor

microRNAs (3):
hsa-mir-143, hsa-mir-145, hsa-mir-18a
